Signature: StemCell_Hassan09_1544genes
Species: Homo sapiens
Database: GeneSigDB
Description: Supplementary Table 3. Gene list mapped to the Affymetrix Human Genome U133A  focusing on gene sets ES exp1  PRC2 targets  NOS targets  and Myc targets
Tissue: Stem Cell
Study organism: Human
Platform: affy_U133A
Source paper: PMID 19808871, TableS31

Genes (1087):
A2M, ABCC8, ABCE1, ABL1, AC004148.1, AC011357.1, AC069281.1, AC133561.1, ACADM, ACE, ACHE, ACO2, ACOX1, ACTA1, ACTB, ACTG1, ACTN3, ACVR1, ACVR1B, ADA2, ADAM23, ADAP2, ADCY8, ADCYAP1, ADD2,
ADD3, ADGRA3, ADGRG2, ADRA1A, ADRA2A, ADRB1, ADRB3, AKAP1, AKAP8, AKR1A1, AL359259.1, AL773572.7, ALDH2, ALOX15, ALPL, ALX3, ALX4, AMD1, AMPD2, AMPD3, ANAPC5, ANOS1, AP1M2, AP4M1, APC,
APP, AQP5, ARAP1, ARF1, ARF1P1, ARF4, ARSB, ASCL1, ASCL2, ASTN2, ATF3, ATF4, ATF7, ATM, ATOH1, ATP1A2, AVP, B3GALT4, BARX1, BARX2, BAX, BBC3, BCAT1, BCL11A, BCL11B,
BCL2, BCL3, BCL6, BHLHE41, BIRC5, BLK, BLM, BMP4, BMP7, BMPR1A, BOP1, BRCA2, BSG, BTG2, BUB1, BUB1B, BUB3, C1QBP, CA10, CA2, CA4, CACNA1B, CACNA1D, CACNA1E, CACNA1G,
CACNA2D1, CALCA, CALR, CAMK2G, CAPZA2, CASP3, CASP8, CATSPERZ, CBFB, CBLN1, CBR3, CBS, CBX5, CBX8, CCKBR, CCN2, CCNA1, CCNA2, CCNB1, CCNB2, CCND1, CCND2, CCNE1, CCNE2, CCNF,
CCNG1, CCNG2, CD2, CD34, CD63, CD79B, CD8A, CDC14B, CDC20, CDC23, CDC25A, CDC25B, CDC25C, CDC27, CDC34, CDC45, CDC6, CDH7, CDK1, CDK10, CDK11A, CDK14, CDK17, CDK2, CDK2AP1,
CDK3, CDK4, CDK5R2, CDK6, CDKN1C, CDKN2C, CDKN3, CDT1, CDX2, CDYL, CEACAM5, CEBPA, CEBPB, CEBPG, CEMIP, CENPE, CENPF, CER1, CETN1, CETN2, CETN3, CFDP1, CH25H, CHAF1A, CHAF1B,
CHEK1, CHEK2, CHFR, CHRD, CHRNB1, CHST7, CHST8, CIDEA, CIT, CITED1, CLASP1, CLASP2, CLCN5, CLCN6, CLDN6, CLEC2D, CLNS1A, CNNM1, CNTFR, CNTNAP2, COCH, COL2A1, COL4A5, COL4A6, COL8A2,
COL9A2, COLEC12, COMP, COQ8A, CORO1A, CPT1A, CRABP1, CRABP2, CRHR1, CRIPTO3, CRLF1, CRMP1, CROCCP3, CRTAC1, CRYAA, CRYBA2, CSE1L, CSTB, CTD-2514K5.2, CTNND2, CTSC, CTSF, CUL1, CUL2, CUL3,
CUL4A, CUL5, CXADR, CYP26A1, CYP27B1, DBI, DCC, DCK, DCTN1, DCTN2, DDX11, DDX18, DDX21, DEK, DGKG, DGKI, DHFR, DIAPH2, DIO3, DKC1, DKK1, DKK2, DLG3, DLX2, DLX4,
DMRT1, DNA2, DNAJA2, DNAJB6, DNAJC16, DNAJC22, DNM2, DNMT3A, DNMT3B, DNTT, DPYSL2, DPYSL3, DR1, DRD5, DSC3, DTNA, DTYMK, DUOX1, DUOX2, DUSP12, DUSP4, DUSP6, DUT, DYNLRB1, E2F1,
E2F3, E2F4, EBP, ECEL1, EED, EEF1A2, EFNA1, EFNA3, EGFL6, EGLN3, EGR3, EGR4, EHBP1L1, EIF4E, EIF5A2, ELAPOR1, ELF4, ELF5, ELK1, EN1, EN2, ENO1, ENOSF1, ENPP2, EPAS1,
EPCAM, EPHA1, EPHA5, EPHB1, EPHB3, EPRS1, ERBB2, ERBB4, ERCC3, ETS2, ETV1, ETV4, ETV6, EZH2, F2R, FABP5P11, FAH, FASN, FBN2, FBP1, FBXO3, FBXO5, FEN1, FEZ1, FGF13,
FGF2, FGF20, FGF3, FGF4, FGF5, FGF9, FGFR1, FGFR2, FGFR4, FKBP5, FLI1, FLRT2, FOSL1, FOXB1, FOXD2, FOXD3, FOXE1, FOXF1, FOXG1, FOXJ1, FOXL2, FOXM1, FOXO1, FPGS, FRAT2,
FUS, FUT4, FXR1, FZD10, FZD2, FZD5, FZD7, FZR1, GABRA2, GABRA4, GABRA5, GABRB3, GAD1, GAD2, GAL, GALNS, GALR2, GALT, GART, GATA2, GATA3, GATA4, GATA6, GBX2, GDF3,
GDNF, GFI1, GFI1B, GHR, GHSR, GJA1, GJC1, GLA, GLDC, GNA14, GNG10, GPC4, GPC5, GPM6B, GPR12, GPR19, GPR4, GPR88, GPRC5B, GRIA2, GRIK1, GRIK3, GRM7, GSK3B, GSPT1,
GSPT2, GSTP1, GTF3C2, GTSE1, GUCY1A1, GUCY2D, H2AZ1, HAND2, HAS2, HBA1, HBA2, HBB, HBE1, HDAC2, HDAC3, HERPUD1, HES2, HESX1, HEY1, HGF, HHEX, HIF1A, HIGD2A, HIVEP1, HMBS,
HMG20A, HMGA1, HMGB3, HMMR, HNRNPAB, HNRNPDL, HOXB1, HOXB13, HOXB2, HOXB3, HOXB6, HOXB7, HOXB8, HOXC11, HOXC4, HOXC5, HOXC6, HOXC8, HOXD1, HOXD12, HOXD13, HOXD3, HOXD4, HOXD9, HPCAL4,
HRK, HS3ST3B1, HSD11B2, HSF1, HSF4, HSPA4, HSPA6, HSPD1, HTATIP2, HTR1A, HTR2C, HTR7, ICAM1, ICAM5, ICMT, ID3, ID4, IDO1, IFI16, IFITM1, IFRD2, IGF2-AS, IGHMBP2, IL11RA, IL1RAPL2,
IL7, ILF2, ILF3, IMPA2, INA, INCENP, INHBA, INSR, INSRR, IQCK, IRF1, IRF2, IRF3, IRX4, IRX5, ISG20, ISL1, ITFG2, ITGA4, ITGB1, ITPKA, ITPR3, JPT1, JUN, JUNB,
JUP, KATNA1, KATNB1, KCNA1, KCNA3, KCNAB1, KCNC4, KCND3, KCNH1, KCNK12, KCNK13, KCNK2, KCNMA1, KCNN2, KCNQ3, KCNS3, KDR, KIF4A, KIF5C, KL, KLF1, KLF4, KLF5, KLKB1, KPNA2,
KRT8P17, LAMA4, LARGE1, LATS1, LBR, LBX1, LCK, LGALS3, LGALS8, LHPP, LHX2, LHX5, LHX6, LIG1, LIG3, LIG4, LMNA, LMNB2, LMO4, LMX1B, LONP1, LPAR4, LPL, LRAT, LRIG1,
LRP2, LRP8, LTBP2, LTK, LYPLA1, M6PR, MAB21L1, MAB21L2, MAD1L1, MAD2L1, MAFB, MAFG, MAGEA3, MAL, MAN2A1, MAN2A2, MAN2C1, MAP3K11, MAP7, MAPK4, MAPRE1, MAPRE2, MAPRE3, MAPT, MARS1,
MAT2A, MCM2, MCM3, MCM3AP, MCM4, MCM5, MCM6, MCM7, MDFI, MDM2, MED14, MELTF, MET, MFGE8, MICB, MIS18A, MLLT10, MLLT3, MPHOSPH6, MPHOSPH9, MPO, MRE11, MRS2, MSC, MSH2,
MSH6, MSL3, MSN, MST1, MSX1, MTHFD1, MTHFD2, MTHFR, MTM1, MUC1, MYB, MYBBP1A, MYBL1, MYBL2, MYC, MYF6, MYOD1, NAALAD2, NAE1, NAP1L1, NASP, NAXD, NCAM1, NEAT1, NEBL,
NEFL, NEK1, NEK2, NEK3, NELL1, NEUROD1, NEUROD2, NEUROG1, NEUROG2, NEUROG3, NFATC1, NFE2L3, NFIB, NFIC, NFIL3, NFIX, NFKBIE, NFYB, NHERF2, NIT1, NME1-NME2, NMI, NMU, NOL4, NOLC1,
NOP16, NOP2, NOTCH4, NPAS1, NPM1, NPM3, NPR3, NPTX1, NPY1R, NR1D1, NR2F2, NR4A3, NRG1, NRG2, NSD2, NT5M, NTHL1, NTN1, NTN3, NTRK1, NTRK2, NTS, NUDC, NUDT1, NUMA1,
NUP107, NUP98, OAZ2, OCA2, OGA, OIP5, OLFM1, OLIG2, ONECUT1, ONECUT2, OPRD1, ORC1, ORC2, ORC3, ORC4, ORC5, ORC6, OXSR1, PABPC1, PAFAH1B1, PAK1, PAM, PAPPA, PARG, PAX2,
PAX3, PAX6, PAX7, PAX8, PAX9, PCDH1, PCDH17, PCDH8, PCNA, PDCD1, PDCD2, PDCL, PDE4DIP, PDGFRA, PDHA1, PDHX, PDK1, PENK, PER1, PEX3, PFAS, PGM5, PGR, PHB1, PIK3CB,
PIM2, PIP5K1B, PIPOX, PIR, PITX1, PITX2, PITX3, PKNOX2, PKP1, PLA2G4A, PLAGL2, PLCB3, PLEC, PLPP1, PLXNA2, PMAIP1, PMF1, PMP22, PNN, PODXL, POLA2, POLB, POLD1, POLD2, POLD4,
POLE, POLE2, POLE3, POLH, POLI, POLL, POLM, POLQ, POLRMT, POU3F1, POU3F4, POU4F1, POU4F2, POU4F3, POU5F1B, PPID, PPM1B, PPM1D, PPP1R7, PPP2R1B, PPP3CA, PPP5C, PPP6C, PRC1, PRDM12,
PRDM14, PRIM1, PRKCE, PRKG1, PRKX, PRM1, PRM2, PRMT3, PRPS1, PRTN3, PSEN2, PSG9, PSIP1, PSMA3, PSMB1, PTEN, PTGDR, PTGER2, PTGER3, PTGER4, PTGFR, PTHLH, PTMA, PTMAP1, PTMAP3,
PTMS, PTPN2, PTPRT, PTPRU, PTPRZ1, PTTG1, PURA, PUS1, PYY, QDPR, RAB3B, RAB5A, RAB6A, RAD17, RAD21, RAD51, RAD54B, RAN, RARB, RARRES2, RASGRF1, RB1, RBBP4, RBBP7, RBBP8,
RBM14, RBM3, RBM4, RBMS1, RBP4, RELB, REPS2, REST, REV3L, RFC2, RFC3, RFC4, RFC5, RGS10, RGS14, RGS2, RGS20, RIMS2, RLIM, RNF24, RO60, ROBO1, ROR1, RP1-101G11.2, RP11-16F15.1,
RP11-209A2.1, RP11-267J23.4, RP11-278J20.1, RP11-546D6.2, RP13-672B3.2, RP4-774G10.1, RPA3, RPL14, RPL19, RPL22, RPL27A, RPL27AP, RPL36AL, RPS15, RPS18, RPS19, RPS24, RPS6, RPS6KA6, RRAS2, RRM1, RRM2, RUNX3, RUVBL1, RXRB,
RYR3, SALL1, SALL2, SAP30, SCAMP5, SCNN1A, SCNN1G, SCTR, SEMA6A, SERPINE1, SET, SFRP1, SFRP5, SHH, SHOX, SHOX2, SIM2, SIRT1, SIRT2, SIX1, SIX2, SIX3, SIX6, SKIL, SKP2,
SLBP, SLC13A3, SLC16A1, SLC19A1, SLC1A2, SLC1A4, SLC26A4, SLC29A1, SLC2A4, SLC30A3, SLC30A4, SLC38A10, SLC4A2, SLC5A6, SLC6A1, SLC6A3, SLC6A5, SLC6A8, SLC9A2, SLC9A3, SLIT1, SLIT2, SMARCA4, SMS, SNORA3A,
SNORA67, SNORA70, SNORD14E, SNORD33, SNORD35A, SNORD73, SNRPA, SNURF, SORL1, SOX10, SOX11, SOX14, SOX2, SOX4, SOX9, SPAG6, SPAG9, SPHAR, SPIB, SPN, SPO11, SPON1, SPRY4, SPTSSA, SQSTM1,
SRD5A1, SRD5A2, SRF, SRM, SRRD, SRSF4, SRSF7, SSB, SSBP1, SSRP1, SSTR1, SSTR2, STAG1, STAG2, STAT1, STAT3, STAT6, STMN1, STMN2, SUPT5H, SV2B, SYNGR2, SYNGR3, TAF1, TAF12,
TAF2, TAL1, TALDO1, TARDBP, TBPL1, TBR1, TBX1, TBX19, TBX2, TBX21, TBX3, TBX5, TCF12, TCF20, TCIRG1, TEAD4, TENT4A, TERF1, TERT, TFAM, TFAP2C, TFDP1, TFDP2, TFIP11, TFRC,
TGFB1, TGFB3, TGIF2, THBD, THBS2, TIA1, TK1, TK2, TLE1, TLE3, TLL1, TMEFF1, TMOD2, TMPO, TNFRSF8, TNNT1, TOP1, TOP2A, TOP2B, TOP3A, TOP3B, TOP3BP1, TP73, TPD52L1, TPM2,
TRADD, TREX1, TRH, TRIM22, TRIM36, TRIM9, TRIP13, TRPC5, TRRAP, TSC2, TTK, TTN, TTYH1, TUBG1, TXN, TYMP, TYMS, UBA1, UBA52, UBE2C, UBE2D3, UBE2I, UCN, UCP1, UCP3,
UGP2, UNC5C, UNG, UROD, USP7, USP9X, UTF1, VAMP2, VARS2, VAX2, VDR, VHL, VSNL1, VSX1, WDR12, WEE1, WNT1, WNT10B, WNT11, WNT16, WNT2, WNT6, WNT7A, WRAP73, WT1,
ZEB2, ZFP36L1, ZFP36L2, ZIC1, ZIC3, ZIC4, ZNF146, ZNF195, ZNF267, ZNRD2, ZW10, ZWINT
